# ZNF652 (zinc finger protein 652)

Organism: Homo sapiens
Source: ChEA3 tissue library, endocrine glands
Content: genes co-expressed with the factor in samples of this tissue

Co-expressed genes (300):
TNRC6B, ZYG11B, NFIA, ZBTB20, NBEAL1, ABCC9, TCF4, RREB1, RAB11FIP1P1, THADA, TNS1, ACACB, FZD3, KIAA0825, ABCA8, BLTP1, DNAAF9, PTPRS, SETBP1, TIGD1, HERC2, CCDC144A, KYNU, AAK1, GPRIN3,
BCAS3, AP000857.2, H6PD, RDH16, SESN3, PREX2, ZNF780A, LIFR, DDHD1, SVEP1, VPS13C, NAIP, ZNF471, FBXO15, USP34, SRD5A1, STARD13, MYCBP2, ZMYM2, CYP46A1, SHPRH, ADAM32, ZNF638, YBX1P3, PDGFRA,
RARB, ALDH6A1, ABLIM1, AC003989.3, C4BPB, RP11-124L9.2, ANKRD30BL, LAMA2, CLN5, MRTFB, NOPCHAP1, CLASP1, INSR, AC003989.4, SLC35F5, EFHC1, CACNA2D1, RP11-289A15.1, LRP1, WDR7, N4BP2, TMEM182, CD302, UBR3, HDAC4,
CFLAR, STON1, BPTF, NEK1, MYO9A, IGF1R, PLSCR4, AXIN2, HLA-DPB2, VPS13D, SNRPGP18, AC069063.1, TRIM2, RPL13P4, ERVW-1, ZBTB16, HERC1, ZBTB44, TIMP4, HECTD1, IQCF3, TLR4, PTPRB, AIG1P1, USF3,
TMEM245, PTPN4, TBCK, AKAP13, FGD6, TIMP3, RALGAPA1, TNS3, AGO1, RAPH1, VPS13A, KCNA2, RPS29P22, ADGRV1, DCN, RPS26P21, EPPIN, BIRC6, PHACTR2, EPS15, RPL12P20, SMAD4, RP11-712B9.6, SASH1, HSPG2,
PLA2R1, MINDY2, RP11-477L16.2, ARID1B, MRPL57P8, L3MBTL4, UBE2CP1, AC124312.1, MAB21L2, SERINC5, CHD6, RIC3, KDM5A, UBN2, FOCAD, CTD-2275D10.2, RALGAPA2, NOTCH4, TFCP2L1, FCRL5, DMXL1, MED13L, UNC80, AC006994.1, RP11-208G20.3,
FHL5, SYNE2, RPL17P3, HOOK3, COL4A4, ATM, AR, RP11-95P9.1, PARM1, ILF2P1, MTND1P21, RBM47, ITGA8, CPLANE1, RP11-673D15.7, ZNF280D, PGM5, ZNF704, TSHZ2, LCLAT1, PHB1P6, KANK1, ZNF507, KLF9, SMAD2,
LRP1B, AP5B1, MTND4LP9, MTRNR2L1, RP11-95J11.1, RP11-528A10.2, RANBP3L, RP11-299A16.1, DNM1P47, MTRFR, CYP3A5, MTRNR2L8, MRC1, USP9X, ACOT11, KIAA1671, TACC1, TMEM170B, KCTD18, ARB2A, ADCY9, ZNF37A, RP11-220I1.4, VWA8, NSD1,
EFCAB6, PPP1R8P1, AC093826.1, SYNE3, TBC1D4, IREB2, UTRN, FAM185A, TRDMT1, DOCK5, RP4-620E11.4, TMT1A, ZC3H6, SETX, RP11-795J1.2, PROX1, BAZ2B, PIK3C3, HECTD4, HMGN1P12, HLF, WNK3, AC117947.1, CTC-470E21.1, RP11-320P11.1,
IQSEC1, RANBP17, KY, DPYSL2, NR2C2, TEX47, RP11-632K20.7, GPAM, GAS1, MTND2P11, HIPK3, GOLGB1, RP11-848G14.5, HINT2P1, RP11-17E4.1, FRK, ZNF859P, DDR2, FKBP5, AC019070.1, AKR1B15, OR7A19P, DICER1, GADL1, OTUD4P1,
ANK2, SNTB2, FZD4, CCNL2P1, RP11-56H7.2, DDX10P1, RP11-277I20.2, PTCH1, WDFY3, FBXO21, COX5BP3, TMED8, MARK3P1, PLEKHA5, SPIDR, RP11-1J11.1, UST, TVP23C, SLC38A9, TLN1, MDM4, KLHL3, SLA, SZT2, GOLGA3,
SNED1, USP22, RP11-123C21.1, ZSCAN30, FER, SPTLC3, MAP3K5, ZNF804B, B4GALNT2, HSD17B2, GLG1, ZXDC, A2M, DEPTOR, RP11-384A12.1, CRYBG3, SCUBE3, ADH1B, RP11-114N19.5, SSR1P1, AC007679.4, MTRNR2L12, ICA1L, RP11-655B23.1, DOCK1
